cataract 38
Xenopus tropicalis, Alliance of Genome Resources disease annotations

A cataract that has material basis in homozygous mutation in the AGK gene on chromosome 7q34.

Identifier: DOID:0110245
Synonyms: AGK-related disorder; AGK-related disorders; CATARACT, AUTOSOMAL RECESSIVE CONGENITAL 5; CATC5; CTRCT38
Parent terms: is a autosomal recessive disease; is a cataract
Evidence codes: IEA electronic annotation

Associated genes (1):
- agk (acylglycerol kinase): implicated via orthology, IEA based on AGK (Hsa)
